Gene-disease associations from all sources, text mining included, DisGeNET
Organism: Homo sapiens
Each line gives the genes, then the name.

MATR3 -> Imperfect vocal cord adduction
MYH7 -> Imperforate tricuspid valve
EPG5 -> Impervious ureter
ANGPT2, APOD, PDE5A -> Impotence, Vasculogenic
UROD -> Imprinting error
SLC6A4 -> Impulse-Ridden Personality
CACNB4, GABRA1, JRK, EFHC1 -> Impulsive Petit Mal Epilepsy
CCND1, BCL2, SOX11 -> In Situ Mantle Cell Neoplasia
BCL2, MME, IGH, NOS1, NOS2 -> In situ follicular lymphoma
KLF1 -> In(Lu) phenotype (finding)
MFN2, POGZ, GDAP1, MTFMT -> Inability to walk by childhood/adolescence
SLC6A4 -> Inadequate Personality
POMC, PPARG, USP8 -> Inappropriate ACTH Secretion Syndrome
MAPT, PSEN1, HGSNAT -> Inappropriate sexual behavior
CPT2 -> Inappropriate sinus tachycardia
ARSA -> Incarcerated hernia
NUCB1, PSC -> Incipient cataract
AMH -> Incipient ovarian failure
FBN1 -> Incisional hernia
SNAI1 -> Incisor Protrusion
KCNK9 -> Incisor macrodontia
GNE -> Inclusion Body Myopathy, Autosomal Recessive
MYH2, VCP -> Inclusion body myopathy, autosomal dominant
CD44 -> Incoherent thinking
ECEL1 -> Incomitant strabismus
CACNA1F, CABP4, ERG -> Incomplete congenital stationary night blindness
LHCGR -> Incomplete male pseudohermaphroditism
FGFR2 -> Incomplete ossification of pubis
SLC26A4, PTGDS -> Incomplete partition of the cochlea
EYA1, ORC1, SIX1, HAAO -> Incomplete partition of the cochlea type II
ARSD -> Incomplete right bundle branch block
EGR4 -> Incomplete spermatogenic arrest
AR -> Incomplete testicular feminization syndrome
FAS, FASLG, CASP10, PRKCD, RASGRP1 -> Increased B cell count
HADH -> Increased C-peptide level
APOC3, CETP, LIPC -> Increased HDL cholesterol concentration
POMP -> Increased IgA level
IL6ST, STAT5B, SPINK5, POMP -> Increased IgE level
POMP -> Increased IgG level
SLC35A2, POMP -> Increased IgM level
